Set: Acute Cytotoxic CD8+T-Cell Response against Melanocytes
Species: Homo sapiens
Database: Enrichr library Elsevier Pathway Collection
Set type: genes taking part in a curated pathway
Resource: http://www.transgene.ru/disease-pathways/

Genes (52):
ICOS, IL2RG, JUN, CD8A, GZMB, STAT5A, PTK2B, MAP2K1, MAP3K7, LTA, CARD11, MAP3K8, NFKBIA, RAF1, IL2RA, PDPK1, CD3G, IL2RB, LAT, JAK1, ZAP70, SOS1, PTPN6, PRKCQ, MAPK3,
CD3E, MAP3K14, IFNG, CD3D, MAPK1, CTLA4, MAPK9, ITPR1, AKT1, PLCG1, FCER1G, FASLG, FOS, BCL10, IL2, LCK, PRF1, FYN, JAK3, MAP2K7, GRB2, MAP2K2, TRB, CD247, TRAF6,
TRA, MALT1
